# Mandibular Diseases

Organism: Rattus norvegicus
Source: Rat Genome Database disease ontology annotations
Evidence codes: ISO sequence orthology

Diseases involving the MANDIBLE.

Genes annotated directly (2):
- Zmpste24 (zinc metallopeptidase STE24): ISO from CTD PMID:12913070
- Mmp2 (matrix metallopeptidase 2): ISO from CTD PMID:19070762

Further genes annotated to more specific terms (151):
Actb Adamts3 Adamts5 Ankh Ankrd11 Apc Arfgef1 Arid1b Arid5b Ash1l Asxl1 Asxl3 Atf6 Atp7a Baz2b Bcl11b Becn1 Braf C2cd3 Cacna1a Cask Casp12 Cc2d1a Cc2d2a Ccdc174
Cdk13 Chd7 Clpb Col1a1 Col2a1 Commd8 Comt Crebbp Ctcf Ctnnb1 Ctsk Ctu2 Cul4b Cyp11b2 Ddit3 Ddx3x Defb1 Defb4 Defb5 Dll4 Dock1 Ecel1 Eftud2 Eif2ak3 Ep300
Epg5 Erf Ern1 Fas Fat4 Fbn1 Fcgr3a Fgd1 Fgfr1 Fgfr2 Flnb Frmpd4 Fryl Gja1 Gnao1 Grk5 Gstm1 Hif1a Hnrnpu Hspa5 Huwe1 Ift54 Iqgap1 Kcnk9 Kdm3b
Kif11 Kif21a Kmt2c Kmt2d Lbr Leo1 Magel2 Map1lc3a Map1lc3b Map3k7 Map4k3 Mbtps2 Mtor Mtrr Mycn Myo7a Nalcn Nbas Nexmif Npc1 Nsd1 Nsd2 Nudt2 Pafah1b1 Phip
Pnkp Polg Ppp2r1a Pqbp1 Prmt9 Prrx1 Ptpn11 Pura Raf1 Rbbp5 Rps6 Rsf1 Runx2 Scn2a Setd5 Sf3b4 Shox1 Sin3a Ski Slc25a46 Slc2a1 Slc2a10 Smarca4 Smc1a Smpd4
Sos1 Sox11 Spop Surf1 Tanc2 Tcf20 Tcof1 Tmem208 Tnf Tp63 Tpm3 Trio Trmu Tsc1 Tsc2 Tspear Tuba1a Unc80 Utp20 Vps13b Wbp11 Wdr35 Wnk3 Wnt1 Zfp292
Zmiz1

Identifier: DOID:9006309
Synonyms: Mandibular Disease
Parent terms: is a Jaw Diseases
Child terms with annotated genes: Retrognathia (121); Prognathism (1); Mandibular Neoplasms (5); Craniomandibular Disorders (27)
